Organism: Homo sapiens
Source: HGNC gene groups

Members (9):
IRF1, IRF2, IRF3, IRF4, IRF5, IRF6, IRF7, IRF8, IRF9

Gene group: Interferon regulatory factors  (IRF)
References: PMID:28963109.
Identifier: HGNC group 1743
